Organism: Homo sapiens
Source: Harmonizome dataset GWASdb SNP-Phenotype Associations
Set type: phenotype
Association: gene-phenotype associations by manual GWAS curation
Measurement: genetic association by data aggregation from genome-wide association and other genetic association studies

Genes (301):
PLCE1, KATNAL2, FHIT, IGDCC3, SKOR2, PIAS2, RXRG, SCAMP2, CLNK, KIAA1755, PAPLN, SGPP2, RAVER1, SPTLC3, GRM7, MPI, FAM219B, ULK3, ITK, SCN1A, FARSB, TNNT3, ANKRD44, HDHD2, COX5A,
FUNDC1, SCN5A, GRM5, MICAL2, ELOA2, IER3IP1, LMAN1L, ARL5B, CRNKL1, TNRC6C, CCDC3, SHC3, CMTM8, CCSER1, SLC39A8, LHX6, ECE1, GRIK2, ARSA, GRK5, ERBB4, CCDST, CRTAC1, FERMT1, ASIC2,
SMOC1, KIAA0319, IGF2BP3, NXN, PSAT1, PLCB1, POLR3A, MTCL1, NOS1, WWOX, KIRREL1, KIAA1549, CASC15, ATP6AP1L, BCAS3, DCC, RIPK2, SLC9A2, DCDC2, MOGAT1, PTPRD, NME8, SYNDIG1, RAD18, AKAP5,
SLC9A9, CFAP61, CRTC3, FBP1, SHROOM3, REPIN1, RPA1, MCTP1, RASGEF1C, CDH13, DENND1A, NRXN1, CLOCK, ZFAND2A, KIAA0825, MMRN1, AASS, FAM53B, THUMPD2, LOC100507002, RIMS1, HIVEP3, CDH23, PITPNB, CSK,
GPAT3, LAMB1, ADGRB3, PAK2, CNTN4, CYB5A, FRS2, CLYBL, LOC284395, GLI1, FBN3, CD163L1, LRRC8B, MTHFD1L, GALNT17, CEP112, CEP85L, MRPS18C, CTBP2, PDCL2, SMAD9, HERC6, CNTNAP4, ARHGEF3, LOC100132891,
ZNF423, ZFPM2, BFSP2, NT5DC1, MCOLN2, TENM2, RSRC1, ERCC6L2, ST8SIA1, CHD2, ATP8A2, CDYL2, ARHGAP22, ANO4, ZNF185, GALNT18, ACBD6, TMEM165, FAF1, ABL1, KEL, GIPC2, CLSTN2, COL13A1, GFRA1,
FGF14, ROBO2, RAB3GAP1, LOC284080, DYRK1A, EIF4E3, PLEKHA6, SLC35F1, ITGA1, DOCK4, FHIP1A, EML6, KMO, DCLK1, COL19A1, NKAIN2, PDE7A, KIAA0930, OFCC1, NFKBIL1, LRP2, EDIL3, CNTNAP2, RYR2, ERG,
OPCML, MTFR1, CAGE1, KRT15, KRT19, SNW1, AGR2, PCNA, DAPK1, ICOS, MIR31HG, PACS1, RYR3, IL34, ARL15, CBL, LOC100506023, MACROD1, ARMC1, WDR64, ZRANB3, TMEM117, MOG, DNM2, MARCHF8,
SNAP25, C18orf63, PPP1R36, ELP1, CCBE1, GLYATL3, CSMD1, KCNMA1, DNHD1, CELF2, MAN1B1, BAZ1A, ABLIM1, BSN, ASXL1, FUT8, KLKB1, BTAF1, ENAH, NECTIN2, PRR5L, MSRA, FAH, SNX29, LINGO2,
PLIN3, RASEF, ABTB2, RABL6, RHBDD3, SV2C, MIR99AHG, DMRT3, NWD2, FARS2, THSD7B, VANGL1, SORCS2, TSPAN2, CTNNA2, ARHGAP8, CCDC148, KCNIP1, CAPRIN1, MRTFB, MCTP2, LINC00299, CPSF6, FIG4, RAB38,
BMP5, ALOX5, COL5A1, PRKD3, LCT, NAT10, BPIFB2, ITIH5, SPEF2, DGKG, RASGRF2, FOLH1, DMRT1, TSHZ2, BDNF-AS, NPAS3, IFI27L2, EFCAB10, SHOX2, TNFRSF21, AFAP1, VSIG10, CAMK1D, RGS11, ZNF229,
PINK1, DDOST, SLC37A1, PLA2G7, KCTD18, SGMS1, TARS3, AGBL4, LHFPL2, ERGIC1, FASTKD2, ABCA12, INPP5A, ANGPT4, PKHD1, CACNA2D3, OC90, MED31, ANGPT1, ST18, EPB41L3, DRD1, EZH1, FAM110B, PAXIP1,
SERINC5

Gene list: personality disorder
A disease of mental health that involve long-term patterns of thoughts and behaviors that cause serious problems with relationships and work. (Human Disease Ontology, DOID_1510)
Link: http://jjwanglab.org/gwasdb/gwasdb2/gwasdb2/go_trait/HP:0012075
